Organism: Homo sapiens
Source: ChEA3 tissue library, cervix
Content: genes co-expressed with the factor in samples of this tissue

Co-expressed genes (300):
SLC41A1, ZDHHC9, SNX33, NCOA6, SMG7, B4GALT7, ZBTB12, RUSF1, ATXN2L, CMTM1, ANKS1A, EEFSEC, TRIM25, MED12, PPP1R26, GIT1, ZNF768, ANKS6, ANKRD34A, EEF2, SRCAP, ELF4, SETD1A, GNMT, OCRL,
UBQLN4, TMEM164, POM121, PODXL, GRK5, LRP5, HSD17B1P1, ACVR1B, DMTN, ITPR3, DVL3, ZMIZ2, TJAP1, TLCD3A, CASC3, TGFBRAP1, ARHGEF2, RASA3, LRRK1, GDI1, ZNF395, RNF216, ZNF592, BTBD2, ARID3C,
ATN1, SEZ6L2, AKAP1, ARRDC2, RNF44, UBAP2L, TCOF1, RP11-565P22.6, C1orf226, HHLA1, RAB40C, MEF2D, HYI, BTRC, CDCA7L, FHL3, KCND1, GABRP, MCRIP2P1, AGAP3, C13orf42, NPRL3, TNFRSF1A, PIGT, CRTC2,
CHERP, XPO6, CCDC120, SIN3B, BAZ2A, FAM222B, CPNE2, CHAF1A, SAP130, TMEM92, CAP2P1, ZDHHC3, LPAR2, PRRC2A, RFX7, TMEM214, GORASP1, CPSF7, SETD1B, ASPDH, RPAP1, COL4A6, DNAAF3, MAML1, SRRM2,
UPF1, SP1, PFKP, PRKCSH, TSC22D4, FOLR1, ADARB1, DLX4, TAF4, GRB10, RHPN2, RP13-128O4.3, PTPN23, CC2D1A, WIZ, C11orf24, SERPINB6, ITGA5, ELK1, DNAAF5, TRAPPC10, SSTR5, ABHD17C, GPATCH8, HOMEZ,
BMP6, RP11-438J1.1, CAMSAP3, CTD-2318O12.1, SAMD10, TCF3, FOXF2, IPO9, ZNF385A, FNTB, STX1A, CACNG6, RNF208, MAPKAPK3, CALB1, SIM2, TNNT1, ZNF865, DUSP5P1, SERPINF2, LY6K, PPME1, CRTC1, PRR14, BCL9L,
PTPRH, PACS1, PITPNM3, SYVN1, MSLN, SMYD5, MAP2K5, USP42, GARIN5A, PHF21A, RAB11FIP5, KIF21B, CNOT3, POM121C, DHX37, SMARCA4, CYP2W1, ANKRD52, PATL1, ARHGEF11, FXYD7, TMEM221, DOK4, GREB1L, ZNF358,
SAMD1, LMO7, OTUD5, SOX13, FOXJ2, RPRD2, SH3BP5L, CARM1, PRICKLE3, FOXC1, KRTAP5-1, RP11-5A19.5, KDM3B, UBE2O, PDE2A, FCHO1, EDC3, ALG1L6P, AGPAT1, EVPLL, SLC38A5, MAP4, SLC45A3, CCDC97, GPRC5A,
C3, PRKCG, NXPE2, PRKAR1B, SMARCC1, CIZ1, CLDN9, VAC14, ZNF653, ZNF384, GAREM1, ZSWIM5, BORCS8-MEF2B, LLNLR-304A6.2, TAB1, GATAD2A, PPP6R1, EIF3B, CREB3L3, STC2, CDK16, SPINDOC, TSSK3, ADCK2, TSKU,
KLK1, DHX33, RP11-460E7.8, AC005943.2, BCOR, OSBPL7, GYS1, ARHGEF18, SF1, PLEKHA6, CCN5, SLC19A1, IQCE, PTPRR, PHKA1, MAP3K10, BANF1P2, TEAD4, NLRX1, ANKRD24, RP4-730K3.3, FA2H, SHROOM3, CYP2F2P, PRR12,
ARAF, ZG16B, SYDE1, LOXL2, PTPRF, NEURL1, FGD1, TTC9B, C15orf62, MBD6, NTS, CLU, BCL9, IZUMO4, OSBP2, ANKRD17, INPPL1, SLC16A8, IRGC, FBXL16, ANGPTL4, CFB, KDM3A, EIF1P4, ZNF142,
APEX2, SIN3A, ANO8, AATF, AMER1, RELA, NOL3, USP21, IL22RA1, CFL1P5, GRB7, RP11-242D8.3, RP11-381E24.1, MEN1, ACD, EIF2AK1, SF3A2, STXBP2, CNOT1, CCNF, RP5-1087E8.2, RAVER1, PRKCA, RRAS, AC005077.14

Transcription factor: ZNF609 (zinc finger protein 609)
